dITP diphosphatase activity
Canis lupus familiaris, Gene Ontology annotations

Catalysis of the reaction: dITP + H2O = dIMP + H+ + diphosphate.

Identifier: GO:0035870
Synonyms: 2'-deoxyinosine-5'-triphosphate pyrophosphohydrolase activity; deoxyinosine triphosphate pyrophosphatase activity; dITP pyrophosphatase activity
Parent terms: is a nucleoside triphosphate diphosphatase activity
Aspect: molecular function
Evidence codes: IBA biological aspect of ancestor; IEA electronic annotation

Genes annotated directly (2):
- A0A8I3MSK5: enables, IBA
- ITPA (inosine triphosphatase): enables, IBA; IEA
